Organism: Homo sapiens
Source: Harmonizome dataset GAD Gene-Disease Associations
Set type: disease
Association: gene-disease associations curated from genetic association studies
Measurement: genetic association by data aggregation from genome-wide association and other genetic association studies

Genes (53):
- ADAR (adenosine deaminase RNA specific)
- APOE (apolipoprotein E)
- CCL5 (C-C motif chemokine ligand 5)
- CCR5 (C-C motif chemokine receptor 5)
- CD40 (CD40 molecule)
- CD44 (CD44 molecule (IN blood group))
- CD58 (CD58 molecule)
- CDC42 (cell division cycle 42)
- CIITA (class II major histocompatibility complex transactivator)
- CXCL12 (C-X-C motif chemokine ligand 12)
- EIF2AK2 (eukaryotic translation initiation factor 2 alpha kinase 2)
- EIF2S1 (eukaryotic translation initiation factor 2 subunit alpha)
- ELF2 (E74 like ETS transcription factor 2)
- GBP2 (guanylate binding protein 2)
- GPR78 (G protein-coupled receptor 78)
- GRIN2A (glutamate ionotropic receptor NMDA type subunit 2A)
- HLA-A (major histocompatibility complex, class I, A)
- HLA-B (major histocompatibility complex, class I, B)
- HLA-C (major histocompatibility complex, class I, C)
- HLA-DPB1 (major histocompatibility complex, class II, DP beta 1)
- HLA-DQA1 (major histocompatibility complex, class II, DQ alpha 1)
- HLA-DQB1 (major histocompatibility complex, class II, DQ beta 1)
- HLA-DRB1 (major histocompatibility complex, class II, DR beta 1)
- IFNAR1 (interferon alpha and beta receptor subunit 1)
- IFNG (interferon gamma)
- IL10 (interleukin 10)
- IL10RA (interleukin 10 receptor subunit alpha)
- IL12B (interleukin 12B)
- IL18 (interleukin 18)
- IL19 (interleukin 19)
- IL1R1 (interleukin 1 receptor type 1)
- IL2 (interleukin 2)
- IL4 (interleukin 4)
- IL4R (interleukin 4 receptor)
- IL6 (interleukin 6)
- JAK1 (Janus kinase 1)
- LTA (lymphotoxin alpha)
- MBL2 (mannose binding lectin 2)
- MBP (myelin basic protein)
- MMP3 (matrix metallopeptidase 3)
- MMP9 (matrix metallopeptidase 9)
- MTHFR (methylenetetrahydrofolate reductase)
- MTRR (5-methyltetrahydrofolate-homocysteine methyltransferase reductase)
- MX1 (MX dynamin like GTPase 1)
- OAS1 (2'-5'-oligoadenylate synthetase 1)
- OAS2 (2'-5'-oligoadenylate synthetase 2)
- OAS3 (2'-5'-oligoadenylate synthetase 3)
- PSMB8 (proteasome 20S subunit beta 8)
- PSMB9 (proteasome 20S subunit beta 9)
- STAT1 (signal transducer and activator of transcription 1)
- TBX21 (T-box transcription factor 21)
- TNF (tumor necrosis factor)
- VDR (vitamin D receptor)

Gene list: hepatitis b
A viral infectious disease that results_in inflammation located_in liver, has_material_basis_in Hepatitis B virus, which is transmitted_by sexual contact, transmitted_by blood transfusions, and transmitted_by fomites like needles or syringes. The infection has_symptom fever, has_symptom fatigue, has_symptom loss of appetite, has_symptom nausea, has_symptom vomiting, has_symptom abdominal pain, has_symptom clay-colored bowel movements, has_symptom joint pain, and has_symptom jaundice. (Human Disease Ontology, DOID_2043)
